Relations of Homo sapiens SCAND2P in curated interaction databases, through Pathway Commons

SCAND2P interacts with VIRMA (BioGRID) [PMID 29507755].